Organism: Sus scrofa
Source: Gene Ontology annotations
Aspect: biological process
Evidence codes: IEA electronic annotation

Genes annotated directly (1):
- ZBTB7B (zinc finger and BTB domain containing 7B): involved in, IEA

GO term: negative regulation of CD8-positive, alpha-beta T cell differentiation
Any process that stops, prevents, or reduces the rate of CD8-positive, alpha-beta T cell differentiation.
Identifier: GO:0043377
Synonyms: down regulation of CD8-positive, alpha-beta T cell differentiation; down-regulation of CD8-positive, alpha-beta T cell differentiation; downregulation of CD8-positive, alpha-beta T cell differentiation; negative regulation of CD8-positive T lymphocyte differentiation; negative regulation of CD8-positive T-cell differentiation; negative regulation of CD8-positive T-lymphocyte differentiation
Parent terms: is a regulation of CD8-positive, alpha-beta T cell differentiation; is a negative regulation of alpha-beta T cell differentiation; is a negative regulation of CD8-positive, alpha-beta T cell activation
Regulates: negatively regulates CD8-positive, alpha-beta T cell differentiation
